Disease: IMMUNODEFICIENCY 13
Species: Homo sapiens
Database: DisGeNET, all sources
UMLS: C3809768
Class: Disease or Syndrome

Score 0.3 or more (1):
UNC119

Score below 0.1, mostly text-mined (21):
FANCD2, IL7, CD27, CD34, CD40LG, ATN1, DUSP4, IL2, IL7R, RAD51, STAT5A, STAT5B, TP53BP1, EXO1, BABAM1, UHRF1, FANCI, GGCT, MUS81, E2F7, LINC02605
